Organism: Homo sapiens
Source: Probes & Drugs

Targets (6):
- PDE3A (phosphodiesterase 3A): biochemical pActivity 6.82
- PDE2A (phosphodiesterase 2A): biochemical pActivity 4.36
- PDE1B (phosphodiesterase 1B): biochemical pActivity 4.1
- PDE3B (phosphodiesterase 3B): biochemical pActivity 6.82
- PDE1C (phosphodiesterase 1C): biochemical pActivity 4.1
- PDE1A (phosphodiesterase 1A): biochemical pActivity 4.1

Compound: TETRAHYDROBENXIMIDAZOLE
